# Cebpa (CCAAT/enhancer binding protein alpha) (part 4 of 9)

Organism: Mus musculus
Source: UniBind robust binding sites
Method: ChIP-seq peaks with a well-placed motif match, within 1000 bases of a transcription start site; from most of the collection's experiments

Genes with a site, most supported first, continued:
Gm48570, Rgs14, Dbn1, Ddx41, B230219D22Rik, Gm35333, Platr25, Habp4, Ice1, Cep72, Arb2a, Nr2f1os, Gm29318, Bdp1, Trappc13, Trim23, Shld3, Zswim6, ENSMUSG00000096021, Gm18398, Erc2, A930038B10Rik, Tinf2, Gm49067, Sdr39u1,
Sacs, Ctsb, Gm4251, Gm34150, Ly6e, Sack1h, Iqank1, Myh9, Gcat, Tafa5, Kif21a, Acvr1b, Clec16a, Iglv3, Cldn1, Tmem44, Bdh1, Dlg1, Rpl24, Gm28037, Arl13b, Son, Gm49723, Vps26c, BC002059,
Gm50433, Gm50022, ENSMUSG00000117577, Ccdc78, Mcrip2, Anks1, Pnpla1, Gm49868, Slc37a1, ENSMUSG00000118295, H2-DMa, H2-Eb1, ENSMUSG00000092415, Nelfe, Skic2, Gm20508, Gm25973, F630040K05Rik, Mrpl2, ENSMUSG00000084288, Uhrf1, Msh6, Rmc1, Mep1b, Slc25a46,
ENSMUSG00000092124, Gm10548, Pdgfrb, Csf1r, Onecut2, Sec11c, ENSMUSG00000117732, Mir6984, Kmt5b, Efemp2, Gm50315, 9830166K06Rik, Taf6l, Prpf19, ENSMUSG00000100529, Or5b94, Ppp1r3c, Zfp518a, Mir8092, Zdhhc16, Avpi1, Cpn1, Scd1, Gsto2, Sfxn4,
Itih2, Mir669o, Mir466h, Mir466n, Mir466g, Mir7655, ENSMUSG00000089597, Mrrf, Rbm18, Gm13559, Wdsub1, Gorasp2, Gm26558, ENSMUSG00000084794, Ift70a1, Cwc22, Selenoh, Rtn4rl2, F2, Slc1a2, Cat, ENSMUSG00000077705, Gm13973, Mga, Gm22953,
Sppl2a, Sox12, Procr, Gm826, Semg1, Atp9a, ENSMUSG00000086114, Stx16, Mrgbp, Myef2l, Mir7008, Gm8109, Gm5847, B3galnt1, ENSMUSG00000106508, Tchh, Ankrd34a, Rnf115, Polr3c, Zfp697, Hsd3b3, Vangl1, ENSMUSG00000089916, Gm43328, Gm12502,
ENSMUSG00000104902, Alg14, Gm25501, 4930519L02Rik, Gm38006, Gm42647, ENSMUSG00000099186, Plag1, Gm24337, ENSMUSG00000092724, Gm11827, Mir6400, Gm11915, Dnajb5, ENSMUSG00000080793, Mllt3, Gm12631, Dmrta1, Rps8, Gm26330, Snord55, Ipo13, St3gal3, Mycl, ENSMUSG00000086153,
Rbbp4, Zbtb8os, Map3k6, Tmem222, Dhdds, Pla2g2c, Ubxn10, ENSMUSG00000086528, Ube3c, Tmem129, Tacc3, ENSMUSG00000106538, Gm43837, Gm43409, Snrnp35, Mettl27, Por, Brat1, Gna12, Mtus2, Casd1, Tspan12, Gm30270, ENSMUSG00000106871, Gm14532,
Gm13860, Gm13862, Or9a4, Gm44141, Zfp398, ENSMUSG00000118645, Skap2, Gm44077, Mindy4, Gng12, ENSMUSG00000053442, Sftpb, ENSMUSG00000109556, Aup1, Htra2, Spr, A430078I02Rik, Slc41a3, Slc6a13, Parp11, Klrk1, 4933406J09Rik, 2810454H06Rik, U2af2, Zfp444,
Gm44561, Fbxo46, Lncob1, Cyp2a22, Supt5, Zfp14, Fxyd1, Gpatch1, Zfp819, Fancf, Ngrn, Gm10160, Hikeshi, Usp35, Alg8, Folr1, Tpp1, Pde3b, 4933406I18Rik, Acsm3, Gm44901, Rbbp6, Nfatc2ip, Pwwp2b, Tspan32,
Gm28821, Lig4, ENSMUSG00000081951, Ido1, Gm45413, Gm9951, Vps37a, Cnot7, Asah1, Gm45540, Atp6v1b2, Zfp868, Comp, Hmgxb4, Tmem184c, Mylk3, Ces1c, Ces1e, Ces1g, Gm45774, Adgrg3, Pla2g15, Clec3a, Hsd17b2, Mbtps1,
Hsdl1, Dnaaf1, ENSMUSG00000080549, Rab4a, Dcun1d5, Mir199a-1, Ccdc159, Tmem205, Swsap1, Gm47481, Gm27163, Pknox2, Or8b54, Mpzl3, Gm48840, Il10ra, Il18, Fdx1, ENSMUSG00000111180, Gm22571, Gm23344, ENSMUSG00000094411, ENSMUSG00000104953, Igdcc3, Lipc,
Gm27216, Plscr1, Gm47095, Cybb, Usp9x, Gpr34, Rnf113a1, Aifm1, Arhgap4, Gk, Armcx3, Rtl9, Gm4997, Fancb, Mospd2, Gm37329, Abi2, Asic4, Sp110, Gm16094, Gm15369, Gm36970, Lrrfip1, Gm29101, Gm37174,
ENSMUSG00000097448, Swt1, ENSMUSG00000100357, Rc3h1, Dnm3, Arhgap30, Usf1, Pea15a, Apcs, Gm37431, Gm38037, ENSMUSG00000099208, Adat2, Pex3, Gm47770, Ect2l, Hddc2, Gm8948, ENSMUSG00000111108, Gm48065, Psap, Upb1, Zfr2, Cry1, Gm47725,
Poc1b, 1700020G17Rik, Glipr1l3, ENSMUSG00000112846, Gm48435, Mir8104, Gm47862, Dtx3, F420014N23Rik, Zbtb39, Rnf185, 8430429K09Rik, Rasl10a, Zmiz2, Ahsa2, 1700030C12Rik, Gm47279, Pttg1, Slu7, Ublcp1, Cdkl3, Atox1, ENSMUSG00000083412, Cox10, ENSMUSG00000087497,
Slc16a11, Gp1ba, Aspa, Glod4, Mrm3, Nxn, Sdf2, Suz12, Hnf1b, ENSMUSG00000098925, ENSMUSG00000105115, C030037D09Rik, Gm11629, Nags, ENSMUSG00000087339, E030025P04Rik, ENSMUSG00000087393, Mir3968, ENSMUSG00000098792, Gm11752, Gm11774, ENSMUSG00000113745, Cbll1, Gm18939, Mir1892,
Eapp, Pygl, ENSMUSG00000113302, Frmd6, ENSMUSG00000113143, Six4, Rab15, Gm47767, Gm49654, Gm47415, Ppp4r3a, D130020L05Rik, Gm24334, Tnfaip2, Tmem179, Or5t19-ps1, ENSMUSG00000088442, Mplkip, Sugct, H3c10, ENSMUSG00000105014, Mylk4, Serpinb9, Nol7, Hnrnpa0,
Gm3325, Cdk20, ENSMUSG00000113696, Zfp708, Zfp458, Slc12a7, Ap3b1, Gm9776, Polk, Hmgcr, Ankrd31, Ccdc125, Gm48802, Fst, Tmem267, 3110070M22Rik, Pdhb, Gm8438, Cdhr18, Gm23946, Mbl1, ENSMUSG00000115275, Gm48933, Or6s1, Tox4,
Rab2b, Mettl3, Traj55, Ctsg, ENSMUSG00000087652, Ppp2r2a, Itm2b, Dnajc15, ENSMUSG00000084476, Ccdc152, Gm49093, Sub1, Dnah5, Gm22353, Gm18092, Gm49243, Phf20l1, Ly6g2, Zfp623, Zfp251, ENSMUSG00000095245, ENSMUSG00000097057, Mpst, Dnal4, Xpnpep3,
St13, L3mbtl2, Shank3, ENSMUSG00000116190, Gm41392, Hdac7, Hoxc8, Gm15950, Parp14, Gm30726, ENSMUSG00000102344, Gm32624, Usp16, ENSMUSG00000076038, Map3k4, 4732491K20Rik, Gm6705, Zfp948, Gm7072, Pkd1, ENSMUSG00000092512, Slc44a4, Gm17705, H2-Q10, Tubb5,
Polr1h, Polr1has, H2-M6-ps, Cd2ap, Nfkbie, Polh, Xpo5, Mrps10, Kif6, Lbh, Eif2ak2, Thada, 2010106C02Rik, ENSMUSG00000063087, Mir133a-1, Mir6361, Fgf1, Sncaip, Impa2, Rpl17, Snord58b, Ier3ip1, Tbc1d10c, Ppp1ca, Gm50230,
Rela, Znrd2, Gm50387, Atg2a, Chrm1, ENSMUSG00000108414, Mir6993, Ccdc86, Gm47242, Cep78, C130060C02Rik, Pabir1, Dmrt1, Gm38345, Cyp2c39, Cyp2c69, Gm16541, Btrc, Gm50196, Cyp17a1, Gm23691, Brd3, Rab14, Dab2ip, Gm13474,
Gm13481, Mbd5, Gm13618, Evx2, Gm22606, Gm13684, Slc43a3, Cnot12, Or4c116, Scg5, Slc28a2b, Gabpb1, ENSMUSG00000098024, Ciao1, Tmem127, Id1, Gm14224, Cd40, Pfdn4, Gm16796, Gm17935, ENSMUSG00000105297, ENSMUSG00000102715, Noct, Gm26850,
Gm24150, Ppid, Mef2d, Clk2, Ivl, H2ac20, Gm15444, ENSMUSG00000106431, Gm12400, Dennd2c, Bcas2, St7l, Capza1, Elapor1, Mir137, ENSMUSG00000093000, ENSMUSG00000097311, ENSMUSG00000104178, H2az1, ENSMUSG00000105676, Adh7, Gtf2b, Gm43446, Chd7, Ints8,
Or13c7b, Acnat2, ENSMUSG00000082613, Usp24, Podn, Mknk1, Gpbp1l1, Nasp, Rlf, Cap1, Rragc, Gm12905, Tlr12, Xkr8, Zfp593, Gm13203, Faap20, Atad3a, Atad3aos, Prkag2os2, Rnf32, Preb, Eif2b4, Snx17, Gm10463,
Ppp1cb, Rnf4, Gm42982, Dthd1, ENSMUSG00000097668, Lrrc66, Gm7467, ENSMUSG00000103529, Gm9958, Ankrd17, ENSMUSG00000085915, Slc10a6, Gm22557, 1700028K03Rik, 2900026A02Rik, Sart3, Alkbh2, Mmab, Mvk, Pheta1, Anapc7, Atp6v0a2, Ppp1r35, Pilra, Mblac1,
Micall2, Urad, Mir592, Gm7463, Arhgef5, Gm44731, Pyurf, Igkv12-89, Vamp5, Zfp638, Prokr1, Gm45901, Gm44116, ENSMUSG00000107994, ENSMUSG00000030337, C2cd5, Myadm, Zfp418, ENSMUSG00000109594, Sult2a3, Gm29442, ENSMUSG00000108807, Zfp296, Bcl3, ENSMUSG00000118562,
Snrpa, Actmap, Ryr1, Klk1b12-ps, Gm44532, ENSMUSG00000066697, Rps13-ps2, Kctd21, Gm45187, Trim30d, Taf10, Insc, 1110004F10Rik, ENSMUSG00000087621, Acsm5, Ppp4c, Zfp629, Tgfb1i1, Ctbp2, Shank2, Gm45520, Gm10060, Gm45555, Gm45412, Gm26714,
Tcim, Fgf20, Micu3, Mir7666, Gm45245, Hpgd, 2500002B13Rik, Cbr4, ENSMUSG00000111594, Sugp1, Mau2, Mpv17l2, Map1s, Nacc1, ENSMUSG00000118643, Dnaja2, Gm45290, Gm45764, Gm30606, Zfp90, Vps4a, Gm16208, Gm26132, Gabarapl2, 1700016A09Rik,
Def8, Cep126, Aplp2, Gramd1b, BC049987, Cep164, Sik3, Pts, Gm47077, Bco2, Ppcdc, Gm47262, Gm37663, Cdc50a, Gm46146, Irak1bp1, LOC118567674, Ctsh, Morf4l1, Slc9a9, Atp1b3, Mrps22, Ccdc12, Xirp1, Bcorl1,
Rap2c, Mbtps2, Eya1, Gm8326, Gm29453, Orc2, Gm15834, ENSMUSG00000089276, Acadl, Ikzf2, ENSMUSG00000101617, Cxcr1, Gm29358, Speg, Mogat1, Gm38062, ENSMUSG00000103996, Spp2, Ndufa10, Gm23370, ENSMUSG00000106489, Nr5a2, Rgs1, Brinp3, Gm38038,
Cacybp, 4933417C20Rik, Gorab, Slc19a2, 1700029M03Rik, Nr1i3, Mir29c, Cited2, Slc18b1, Traf3ip2os1, Sec63, Atg5, ENSMUSG00000112212, Anapc16, Ascc1, Aifm2, Srgn, ENSMUSG00000088674, Ado, Fam13c, Rrp1, Ptbp1, Cbarp, Dapk3, Nfic,
Gm47561, Plxnc1, Gm47669, 4930532I03Rik, ENSMUSG00000112722, Gm38289, Gm48815, Gm11956, Abca13, Pwwp2a, Adra1b, Gm12187, Or2v1, ENSMUSG00000092894, Zfp354b, ENSMUSG00000085718, Anxa6, ENSMUSG00000081107, Gm12249, Irgm2, Igtp, Zfp39, ENSMUSG00000086063, Mprip, ENSMUSG00000086677,
Pmp22, Asgr1, P2rx5, Mir6926, Dbil5, Gemin4, Gm11199, Heatr9, ENSMUSG00000098641, ENSMUSG00000104896, Gm15893, Cdk12, Mpp2, Kif18b, Hexim2, Kansl1, Mrpl58, Rptor, Tbcd, Gm47375, Gm47431, ENSMUSG00000113392, Ralgapa1, ENSMUSG00000046747, ENSMUSG00000092949,
ENSMUSG00000113233, Pole2, Gm47545, ENSMUSG00000112950, Gm48143, Ahsa1, ENSMUSG00000106561, ENSMUSG00000086689, Ston2, Spata7, Unc79, DQ267101, DQ267100, Gm48248, Gpr132, Brf1, Ighj4, ENSMUSG00000102281, Ighv1-78, Gm48010, Gm47826, ENSMUSG00000087872, Gm48776, ENSMUSG00000085331, H3c1,
H1f1, Cdkal1, ENSMUSG00000100760, Cmya5, Tbca, Rft1, ENSMUSG00000105090, Gmpr2, Nedd8, Gjb2, Nup58, Mipep, Mipepos, Rnaseh2b, Gm49131, Gm48968, Fbxl3, Spry2, Mir6391, Gm5089, 2310043O21Rik, Lratd2, ENSMUSG00000097493, Myc, Tg,
ENSMUSG00000115693, Ly6c2, Mir1942, ENSMUSG00000088128, Tomm22, Cyp2d22, Cyp2d26, Gm49435, Gtse1, Gramd4, Zbed4, Sbf1, Tmem106c, Gm4544, Adcy9, Anks3, Dnaaf8, Ciita, Rsl1d1, 2610020C07Rik, ENSMUSG00000085732, Pla2g10, Gnb1l, Rtl10, Dgkg,
Gm49518, Acap2, ENSMUSG00000116793, Mir1946a, Rpl35a, Cfap44, ENSMUSG00000116827, ENSMUSG00000087066, ENSMUSG00000055972, Mir802, Gm41517, Snx9, ENSMUSG00000085705, Gm49092, Tekt4, ENSMUSG00000118107, Gm17218, Brd2, Ager, Rnf5, C2, H2-T10, ENSMUSG00000092277, Gm20452, Trim26,
Or1o4, Or14q1-ps1, 1700071M16Rik, Slc29a1, Rrp36, Ppp2r5d, Ndufv2, Gm49905, Mcfd2, Zeb1, ENSMUSG00000103138, ENSMUSG00000117359, Nme5, Prob1, Spata24, Gm50318, Slc35a4, Apbb3, Gm38097, Pcdhb21, 3222401L13Rik, Sema6a, Cep76, Psmg2, Seh1l,
Gm26910, ENSMUSG00000117891, Cxxc1, BC031181, Gm50313, Zfp516, Rttn, Mir6359, A930001C03Rik, Syt12, Gm50372, Rbm4b, Dpp3, Ubxn1, Ganab, Fads3, Gna14, Gm50130, Klf9, Hectd2, Kif11, ENSMUSG00000097740, Pgam1, 4930414N06Rik, Gm19557,
Sfr1, Dclre1a, Nhlrc2, Gm13270, Bmi1, Gtf3c5, Spaca9, Spout1, Bbln, ENSMUSG00000084908, Phf19, ENSMUSG00000095278, Psmd14, Gpr155, ENSMUSG00000087176, Dnajc10, Ctnnd1, Psmc3, Gm13778, Lmo2, Katnbl1, Cdin1, Gm13977, Fahd2a, Zfp661,
Bub1, Rnf24, Gm22245, ENSMUSG00000086450, Pxmp4, Trp53inp2, ENSMUSG00000074629, 5430405H02Rik, Mafb, Pigt, ENSMUSG00000085129, ENSMUSG00000088063, Pmepa1, Pmepa1os, Fabp12, Ca1, Gm30173, Gm43804, Spart, Rpl32-ps1, Fgg, ENSMUSG00000102595, Gm19439, ENSMUSG00000093390, Cks1b,
Fcgr1, Gm43189, Gm9678, ENSMUSG00000081919, Mab21l3, Gm42682, 4930539J05Rik, Ube2d3, 1110002E22Rik, Gm25757, Sdcbp, Pnisr, Gabrr2, Ccdc107, Rmrp, Cyp2j9, Gpx7, Mast2, Tmem125, Edn2, ENSMUSG00000089588, ENSMUSG00000106658, Gm15611, Hadha, Hadhb,
Slc4a1ap, Supt7l, Gm2420, Gm43695, Pisd, Gm43181, Gm26725, AU023070, Dcun1d4, Polr2b, Noa1, Ugt2b1, Scarb2, Hpse, ENSMUSG00000106586, ENSMUSG00000104904, Dgkq, Acacb, Gm43052, Morn3, Setd1b, Sumf2, Nupr2, Ccl24, Fbxl18,
Kdelr2, Gm20635, Eif2ak1, Cdk8, Gm22267, Ahcyl2, Gm13844, Prss37, Trbv3, Zfp786, Krabd3, ENSMUSG00000107727, Snx10, Hoxa3, Hibadh, Fkbp9, Lancl2, Ccser1, Capg, ENSMUSG00000072999, Gm44202, 1700003E16Rik, Wdr54, Mob1a, Ankrd53,
1700124L16Rik, Paip2b, Gm44127, Nat8f2, Gm44170, Gm44105, Tmem43, Slc6a6, Gm15737, 6820426E19Rik, Clec4b1, Fgf23, Crebl2, Gprc5a, H4c16, Gm43969, Eps8, Rassf8, Ssc5d, Zfp865, Tmem160, Fkrp, Mypop, Dmrtc2, Lypd4,
ENSMUSG00000108487, Ttc9b, Gm44684, Zfp146, Gm5113, Hspb6, Proser3, Mir9769, Klk1b11, Cd37, Bax, ENSMUSG00000003271, ENSMUSG00000109602, Odad1, Mrgpra6, Csrp3, Gm36011, Mctp2, Gm44706, Tmem126b, Uvrag, Gm45185, Xntrpc, Xndc1, Gm22504,
Gvin2, Gm44856, Gm45204, Gm44893, Zranb1, Glrx3, Sirt3, Slc67a1, Pnpla6, Mcemp1, 1810012K16Rik, Golga7, Adam3, ENSMUSG00000088736, Thap1, Gm26978, Tusc3, Zfp781a, Tm6sf2, Pde4c, Or2z9, Tbc1d9, ENSMUSG00000074228, Adgre5, Hook2,
Tk2, Ciao2b, Ces2b, Elmo3, Tango6, Wwox, Taf1c, Foxc2, Vps9d1, Gm17571, Kdm4d, ENSMUSG00000111540, Keap1, Kri1, ENSMUSG00000066771, Panx3, D630033O11Rik, Cyp1a2, Nptn, Rbpms2, Herc1, Myo1e, Rab27a, 4930429F24Rik, Gm48830,
Slc35g2, Tusc2, Slc38a3, Ip6k1, 4930535L15Rik, Dag1, Lrrc2, Dclk3, Tcaim, Clcn5, ENSMUSG00000093217, Ndufb11, Rbm10, Arhgef6, Rab39b, Gm25421, ENSMUSG00000084340, Fam90a1b, Apoo, P2ry4, ENSMUSG00000098968, Il13ra2, Vcf2, Gm23901, Piga,
Rgs20, Ppil3, Nbeal1, Cd28, Klf7, Cps1, Cdk5r2, Gm15179, Gm29125, Ilkap, Phlpp1, Gm20753, Gm23497, Gm37510, Map3k19, Gm25384, Gm29597, Lemd1, Blacat1, ENSMUSG00000102822, F13b, Cfhr1, Gm38302, Gm26224, Gm22489,
Ddr2, Usp21, Mir7683, ENSMUSG00000102603, Lin9, Capn8, Gm37986, Pacc1, ENSMUSG00000103114, Rcor3, Traf3ip3, Gm37783, Gm15568, ENSMUSG00000111055, Rev3l, Slc16a10, Smpd2, Ppil6, Prdm1, 4933411G06Rik, ENSMUSG00000112270, ENSMUSG00000112175, Duxf3, Gm23223, Rpl27a-ps1,
Gatd3a, Cstb, Mbd3, Gm47697, Gm29684, Gm47724, Mir3966, Dusp6, ENSMUSG00000096357, Gm47009, Cs, ENSMUSG00000097691, Gm11032, Mrps24, Vrk2, Gm12107, Mir103-1, Cyfip2, Sec24a, Fnip1, Rapgef6, Trim11, 2310058D17Rik, Zfp286, ENSMUSG00000085532,
Pik3r5, Tnfsfm13, Tnfsf12, Gm22772, Supt6, Vtn, Ccnq, ENSMUSG00000081828, Slfn2, Trim37, Gm11491, H1f9, Ppp1r9b, Gm37179, Hoxb4, Mir10a, Npepps, Gm11592, Grb7, Zpbp2, Asb16, Strada, Ern1, Cpsf4l, Mif4gd,
Recql5, Sap30bp, Sphk1, Fasn, Rhob, Gm4419, Ywhaq, Gm33308, ENSMUSG00000112865, Gm24922, ENSMUSG00000089043, Gm10465, Nemf, Zbtb25, Ptgr2, Gm47196, Gm19951, Tdp1, Calm1, Fbln5, Atxn3, Serpina1a, ENSMUSG00000086432, A530016L24Rik, ENSMUSG00000113830,
Crip2, ENSMUSG00000094533, ENSMUSG00000095130, ENSMUSG00000114057, ENSMUSG00000104608, Eef1e1, Slc35b3, Gm15809, ENSMUSG00000113329, Smad5, ENSMUSG00000098614, Gm48441, ENSMUSG00000113790, Gm46388, ENSMUSG00000089827, ENSMUSG00000114414, Naip1, Gm19108, Mast4, Setd9-ps, Gm47558, 4833420G17Rik, Nim1k, ENSMUSG00000114369, Camk2g,
Plau, Dennd6a, ENSMUSG00000021846, Gm22354, Trav16, Lrp10, Cma2, Mcpt9, Eef1akmt1, 1700039M10Rik, Gata4, Htr2a, Rubcnl, Akap11, Gm32455, Dis3, Farp1, Rxfp3, Laptm4b, Mir6951, Gm23475, Gm24041, Sqle, A1bg, ENSMUSG00000093695,
Khdrbs3, Ly6i, ENSMUSG00000102028, Txn2, Sgsm3, Gm49539, Mlc1, Arsa, Adcy6, Gm5475, Galnt6, Tmdd1, Gm37322, Mgrn1, Thap7, Gm49785, Ranbp1, Trmt2a, Txnrd2, ENSMUSG00000092545, Cep19, Gm15729, Iqcg, Kalrn, Wdr5b,
Polq, Cd200, Samsn1, Ltn1, Dynlt1f, Tagap, Gm7535, Sox8, Cerox1, Mapk13, Gm50017, Gm50240, Zfp799, Psmb8, Ppt2, Gm20460, C4b, H2-D1, H2-T23, Treml6, Satb1, ENSMUSG00000084755, Acsbg2, Acsbg3, Twsg1,
Lpin2, Gm18068, Prkd3, Plekhh2, Calm2, ENSMUSG00000117613, Ttr, Gm16090, Gm18085, Proc, Reep5, Fam13b, ENSMUSG00000117727, Pcdhb5, Taf7, Dele1, 1700086O06Rik, Ndfip1, Arhgef37, Mbd2, ENSMUSG00000024869, Nudt8, 4833408A19Rik, Uqcc3, A430093F15Rik,
Or10v1, Lpxn, Gm50239, Cyp2c72-ps, Cyp2c54, Cyp2c70, Slc68a1, Wbp1l, Pdcd11, Atp5mk, Fhip2a, B230217O12Rik, ENSMUSG00000053117, Nmt2, ENSMUSG00000062319, Gm37520, Gm37730, Cacnb2, Lhx3, Snhg7os, Rxra, Mrps2, Gm14487, Gm13412, ENSMUSG00000089609,
Rbms1, Itga6, ENSMUSG00000085439, Mir10b, Gm28230, Hoxd4, Rbm45, ENSMUSG00000082494, 4631405J19Rik, Prr5l, 3110099E03Rik, Tmem87a, Ganc, AV039307, Ttbk2, Hdc, Gm14212, Idh3b, Slc4a11, Pygb, Psmf1, Rpl5-ps2, Gm16337, ENSMUSG00000104092, Cpa3,
Gm29137, Tnik, ENSMUSG00000102369, Gnb4, Ttc14, Mccc1, Mccc1os, Mgarp, Gm37261, ENSMUSG00000074513, Tmem79, Gm37584, Anp32e, H2ac21, Hjv, Slc22a15, Gm29560, Cttnbp2nl, Gm29151, Rtca, Trmt13, 1700061I17Rik, Gm10652, Gm43157, Gimd1,
Tet2, Gm42567, Gm40153, Gm4861, 9530052C20Rik, Gm42705, ENSMUSG00000048652, ENSMUSG00000085084, Gm37386, ENSMUSG00000086103, Ggh, Gm11876, Ufl1, Ankrd6, Pm20d2, Gm12391, Il11ra1, Rusc2, Zbtb5, 1700055D18Rik, Tdrd7, D630039A03Rik, Mup3, ENSMUSG00000085404, ENSMUSG00000078480,
Gm49891, Gm25124, Sgip1, C8a, Zfyve9, 8030443G20Rik, Nfyc, Oscp1, 1700003M07Rik, Adgrb2, Gm12978, ENSMUSG00000080615, Crybg2, Cnksr1, Cda, Gm20421, Mir200a, Mir429, Gtpbp10, Sri, Gm42660, Rint1, Agbl5, Nrbp1, Fosl2,
Ppargc1a, Sel1l3, Ugt2b36, Alb, Mthfd2l, Nudt9, Rplp0, ENSMUSG00000086847, Gm43571, Zcchc8, Gtf2ird1, Gm42882, 9030607J07Rik, Rhbdd2, Srrt, Zscan21, Usp42, Zkscan5, Gm27033, Mir7k, Alox5ap, Medag, Strip2, Smkr-ps, ENSMUSG00000086542,
Gm23231, Gm42962, Zfp777, Pals2, Hoxa11, ENSMUSG00000086427, ENSMUSG00000098435, ENSMUSG00000098717, ENSMUSG00000098969, Vmn1r4, Dctn1, Arhgap25, Gm44198, Chchd4, Adamts9, Tsen2, Gm44154, Gm45083, ENSMUSG00000080719, Mug1, Slc2a3, Rad51ap1, Ferry3, Klrb1b, Gm44511,
Tas2r105, Etv6, Emp1, Slco1b2, Slco1a1, Slco1a8, Gm44270, Zfp446, ENSMUSG00000082586, Sympk, Foxa3, Ceacam19, Gm16184, Vmn1r183, Gm4598, Coq8b, Gm44699, Zfp383, Syne4, Hamp, Siglecg, Klk1b4, 1700008O03Rik, Slc6a21, Lin7b,
Tjp1, Synm, Gm44808, ENSMUSG00000109341, Gm26981, Mogat2, ENSMUSG00000109559, ENSMUSG00000110301, Numa1, Gm45687, Cyb5r2, Eif3f, Tead1, Il21r, Sult1a1, Nsmce4a, Hmx3, Edrf1, Uros, Bccip, Dhx32, Fank1, Insyn2a, Mir202, ENSMUSG00000085354,
Mir7686, Urah, Psmd13, Tspan4, Abhd13, Coprs, 6820431F20Rik, Gm39157, F11, ENSMUSG00000110594, Med26, Gm9725, Nfix, Irx5, ENSMUSG00000110613, Zfp821, Mlkl, Nudt7, Mlycd, Necab2, Dpep1, Mir21c, Mmp12, Cfap300, AB124611,
Gm48717, ENSMUSG00000096114, ENSMUSG00000080401, Islr2, Dis3l, ENSMUSG00000095738, Ice2, Pigb, Pigbos1, Cgas, Gm48811, Gm22717, Ndufaf3, ENSMUSG00000103103, Mir6236, Kif9, Klhl18, Als2cl, Slc22a14, Mobp, ENSMUSG00000092042, Zfp445, Ccr1l1, Ppp1r3f, Ebp,
AA414768, Cdk16, Stk26, Mospd1, ENSMUSG00000080555, Bgn, Naa10, Fam3a, Nap1l2, ENSMUSG00000099189, Gm4916, Gm38390, Psmd10, Tsr2, Huwe1, Sh3kbp1, Zrsr2, ENSMUSG00000087677, Gm15818, Sulf1, Paqr8, Fam168b, Gm37347, ENSMUSG00000084817, ENSMUSG00000088973,
Gm28497, Glb1l, Stk16, ENSMUSG00000101751, Usp40, Ugt1a8, Gm18666, ENSMUSG00000082431, Serpinb2, Ccdc93, Pfkfb2, Gm29427, Lgr6, Gm28277, Gm37759, Kcnt2, Gm22357, Gm37184, Mpzl1, Pou2f1, Gm37306, Fbxo28, Gm10516, Gm37055, A130010J15Rik,
Katna1, Fuca2, Gm48843, Arg1, ENSMUSG00000112758, Cenpw, Hey2, Mfsd4b2, Pcbd1, Gm47574, Tmem26, ENSMUSG00000037747, Sumo3, Gm49325, Gamt, Sppl2b, Gm47837, Gm23819, Pik3ip1, ENSMUSG00000084170, Ccdc117, Gm12022, Rel, Fbll1, Rnf130,
Ppp2ca, Kif3a, A430108G06Rik, Acsl6, Pemt, Tom1l2, Drc3, Elac2, Gm12309, Gm12320, ENSMUSG00000082405, Ccl12, E230016K23Rik, Tada2a, Chct1, Ska2, Mpo, Mrps23, ENSMUSG00000081249, G6pc1, Rpl27, Prr29, Apoh, Kcnj16, BC006965,
Myo15b, Trim65, 2900045O20Rik, Gm38407, Greb1, Gm29542, Lrrc72, Gm34304, Npas3, Pnn, ENSMUSG00000099250, ENSMUSG00000105145, ENSMUSG00000105398, Gm46355, ENSMUSG00000113707, Gm48823, Fos, Sptlc2, Snw1, Gm40893, Nrde2, Serpina3g, Eif5, 5033406O09Rik, Mir3073a,
Mir3073b, ENSMUSG00000103898, ENSMUSG00000102535, Ighv1-77, ENSMUSG00000021908, Klf6, Gm19154, ENSMUSG00000082861, Gm17083, Tubb2b, Gm29458, ENSMUSG00000096932, Gm47348, Adtrp, Fam193b, ENSMUSG00000098328, ENSMUSG00000098732, Pcsk1, Arsk, Skic3, ENSMUSG00000084423, Htr1a, Gm47797, Gm30108, Itih4,
A630023A22Rik, Gm49101, ENSMUSG00000115410, Trdd1, Ltb4r1, Esco2, Cdca2, Tsc22d1, ENSMUSG00000115821, Commd6, Scel, AA536875, Gm10250, Gm29742, 1810049J17Rik, Cdh9, Sdc2, Baalc, Gm49185, Tnfrsf11b, Has2os, Gm48947, Exosc4, Apol8, Cyth4,
Nol12, Gm16575, Tnrc6b, Adm2, Gm34152, Eif4b, Csad, Carhsp1, Gm1600, Smpd4, Gm18335, Rtp4, A230028O05Rik, Stfa1, Gm49653, 4930565N06Rik, Ndufb4, Timmdc1, Cd200r4, Ftdc2, Eva1c, Ifnar2, Ifnar1, Brwd1, ENSMUSG00000117289,
Gm49780, ENSMUSG00000116644, ENSMUSG00000023809, Gm49121, Fam120b, Zfp960, Zfp995, Gm53023, Antkmt, Gm50275, Gm49839, 1700030A11Rik, Ndufv3, Cyp4f17, Cyp21a2-ps, Hspa1l, Hspa1a, Mrps18b, Ppp1r10, ENSMUSG00000117269, Adgre4, Mpnd, Kdm4b, Ranbp3, Trip10,
Vav1, ENSMUSG00000117335, Wdr43, ENSMUSG00000117096, Ttc27, Fez2, Haao, Gm49967, Zfp36l2, ENSMUSG00000117652, Gm50055, Riok3, Rnf14, ENSMUSG00000046487, Gm49972, Smim3, Mir145a, Gm37774, Sh3tc2, Gm50148, Mppe1, Ctif, Haus1, Ctdp1, Gm50211,
Tesmin, Gstp1, Yif1a, Klc2, ENSMUSG00000117710, Sipa1, Slc22a29, Slc22a30, Asrgl1, Osbp, Keg1, Tjp2, Mir101b, Ifit2, Gm50116, Ankrd1, Cyp2c38, ENSMUSG00000110210, ENSMUSG00000092655, ENSMUSG00000095530, ENSMUSG00000105118, Gm22005, Mcm10, ENSMUSG00000075525, Mllt10,
ENSMUSG00000086882, Yme1l1, Mastl, Hnmt, Gm13415, Entpd8, Lcn12, ENSMUSG00000076364, F730016J06Rik, Fnbp1, Prrc2b, ENSMUSG00000082931, Cdca7, Gm13656, Or4c123, Kif18a, Lin7c, Gm13985, Oip5os1, Dut, Cops2, Ncaph, Zc3h6, Hao1, Gm14132,
Ndrg3, Manbal, 1700060C20Rik, Adig, ENSMUSG00000099632, Gm14237, Zfp64, Zgpat, Arfrp1, Slc10a5, Gm38303, Zfand1, Gm43672, Naaladl2, Mfsd8, Gm2011, Gm38357, Selenot, Sucnr1, Gm25919, 4930402C01Rik, Lrba, Fcrl2, Crabp2, 1500004A13Rik,
ENSMUSG00000084846, Adamtsl4, Hmgcs2, Hsd3b8, Atp1a1, Gm43245, ENSMUSG00000085754, ENSMUSG00000000562, Gm53046, Gnai3, Stxbp3, Eeig2, Gm18384, Mir7657, Gm43011, Gm43009, ENSMUSG00000104530, Kyat3, Negr1, Gm11801, Dpy19l4, ENSMUSG00000086071, 4930480G23Rik, ENSMUSG00000087142, Acnat1,
Abca1, ENSMUSG00000082111, Gm12507, Gm11248, Gm12602, Tek, Slc1a7, Efcab14, Mycbp, Zc3h12a, Gm12982, Fblim1, Slc2a5, ENSMUSG00000087094, ENSMUSG00000082140, A430005L14Rik, Gm15730, Gm42675, Fam185a, Ccdc146, Orc5, 6030443J06Rik, 1700096K18Rik, Gm43852, Tbc1d19,
Gm42481, Gm42725, ENSMUSG00000106706, Cxcl5, Plac8, Gm43545, Ddx51, Noc4l, Gm42595, Rab35, 1110006O24Rik, Fbxw8, Sdsl, Gm15857, Gtf2ird2, Ttyh3, ENSMUSG00000084934, Baiap2l1, Dmrt1i, Gm43563, Zkscan14, 4930505K14Rik, Fry, Brca2, Asb4,
ENSMUSG00000088118, Thsd7a, ENSMUSG00000043340, Mir129-1, Gm37728, ENSMUSG00000103042, Tcaf1, Pdia4, ENSMUSG00000092928, Gimap4, Mir148a, ENSMUSG00000108081, Stambp, Anxa4, ENSMUSG00000097462, Gm20705, Pdzrn3, Gm43935, Mug5, Lpar5, Plekhg6, ENSMUSG00000107728, Gm19434, Irag2, Gm15720,
Med21, Cnot3, ENSMUSG00000085039, Zbtb45, Sult2a-ps2, Sae1, Prkd2, Clptm1, Pvr, Zfp180, Gm20479, Zfp74, ENSMUSG00000063623, Zbtb32, Cox6b1, Cd22, Lgi4, Gramd1a, Kctd15, Pth2, Gm45102, ENSMUSG00000099853, Rgma, Mfge8, ENSMUSG00000108460,
Gm44919, Pak1, ENSMUSG00000110239, Olfml1, Zbed5-ps, Gm23229, Vps35l, Coro1a, AI467606, Tial1, Gm32816, Gm16044, ENSMUSG00000050066, 5830432E09Rik, Bnip3, Ctsd, B930025P03Rik, Tm2d2, Zfp703, ENSMUSG00000110367, Klkb1, Naf1, Cope, Ddx49, Noazfp,
Gm45449, Zswim4, Amfr, Cx3cl1, Slc38a7, Usp10, ENSMUSG00000092329, Cpne7, 4732419C18Rik, Gm45866, Pdgfd, Amotl1, Prkcsh, Odad3, Pigyl, Gm8031, Gm25861, Stt3a, Gm26787, Hspa8, Nectin1, C2cd2l, Tnfaip8l3, Gm37842, Islr,
Cln6, Lctl, Tpm1, Mir5626, Gm37023, Gm36936, Gm38215, Myo5a, ENSMUSG00000094179, ENSMUSG00000094263, Gm2497, Gm29605, Plod2, ENSMUSG00000101357, Dipk2a, C78334, Rbp1, Gm37637, Gm29154, Mir191, Prkar2a, Trex1, Tmie, Limd1, Gm17020,
Mir3110, Xiap, Mbnl3, Amer1, Las1l, Foxo4, Tasl2, Tspan6, Mir7093, Shroom2, Rnf138rt1, Vcpip1, Gm39590, Cpa6, Gm33533, Cracdl, Gm16151, Gm8307, Gm28320, Gm16107, Pgap1, Als2, Gm973, Gm24942, ENSMUSG00000094655,
Rufy4, Zfp142, Bcs1l, Gm28294, Ptprn, Wdfy1, ENSMUSG00000104497, Gm28100, Snora75, Chrnd, Gm38312, Col6a3, Cops9, Gm37642, ENSMUSG00000100457, Gm26080, Gm37283, Gm25549, Nucks1, ENSMUSG00000088779, Etnk2, Ptprv, Gm5833, Cfhr3, Gm18751,
Gm9530, ENSMUSG00000104111, Aldh9a1, Uhmk1, 4930500M09Rik, Stum, Gm36961, Gm37406, Cnih3, Bpnt1, Esrrg, Nenf, Cd46, Shprh, ENSMUSG00000111447, Arhgap18, Marcks, Slc60a2b, ENSMUSG00000097890, ENSMUSG00000111620, Armc2, 1700016J18Rik, Snx3, Nus1, Gm48145,
Ctnna3, Gm33130, Gm48148, Prmt2, Pdxk, E130317F20Rik, Onecut3, Lsm7, Zfp873, Rmst, Gm8633, LOC118567817, Gm32141, Mir6412, Avil, Pip4k2c, Rdh9, Stat2, Apof, Or10i1-ps1, Gm12592, Smtn, Gm11961, Pold2, Ehbp1,
Gm23109, Spdl1, Gm16033, 9930111J21Rik2, ENSMUSG00000082545, Zfp2, Rad50, Nt5m, Ulk2, Zfp287, Adprm, Sco1, Gm12311, Gm21988, Rnasek, Vmo1, Gltpd2, Spag7, Kif1c, Tekt1, ENSMUSG00000082550, Coro6, Taok1, Gm44787, Adap2,
Ppm1d, Prr11, Gm23507, Scpep1os, Socs7, Pip4k2b, Mir8102, Ikzf3, ENSMUSG00000088485, Krtap16-1, Coa3, Cep95, ENSMUSG00000085072, Nup85, Galk1, Narf, Qtgal, Gm46323, Gm25408, Fam110c, Crppa, Immp2l, Ppp2r3c, Mgat2, Rpl36al,
Atl1, Map4k5, Ppm1a, Tmem229b, Rbm25, Gm29361, Noxred1, Gpr65, Kcnk10, Gm47138, Gm47132, Slc24a4, Mir1936, Gm19554, Gm3379, Mok, 4921507G05Rik, Ighv1-48, ENSMUSG00000095204, Gdi2, Gm28155, Trgv4, Stard3nl, Gm42683, Gm11333,
H3c4, Prl6a1, Serpinb1c, Dsp, ENSMUSG00000103789, ENSMUSG00000114866, Nedd9, Gm47460, Id4, Ptpdc1, Syk, Slc71a2, Jmy, Gm24261, Rnf180, Kif2a, Gm15286, 4930572O13Rik, Wnt5a, Cacna2d3, Itih1, Dnah1, Gm49217, ENSMUSG00000115745, Ccser2,
Gm49124, Gm15601, Gm48911, Gm10371, Gm49132, Tep1, Gm26782, ENSMUSG00000106481, ENSMUSG00000104658, Cebpe, Bcl2l2, Gm20521, Chrna2, Mir6950, Gm41206, Gm48922, Acod1, Rpl37, Gm49207, Npr3, Gm49285, Snx31, Ywhaz, Gm45924, Gm49439,
ENSMUSG00000095792, 9130401M01Rik, Anxa13, Gm7691, Zfat, Ptk2, Gm49066, BC024139, Apol7a, Gm49512, Ndufa6, Rrp7a, Mir6392, Cpt1b, Rabl2, ENSMUSG00000078847, ENSMUSG00000116424, Snora2b, Ddx23, 4930578M01Rik, Spats2, Gm16537, ENSMUSG00000100084, Pou6f1, Zc3h7a
